mislocalized actomyosin contractile ring
Schizosaccharomyces pombe, PomBase single-locus phenotype annotations

A cell phenotype observed in the vegetative growth phase of the life cycle in which a cell forms an actomyosin contractile ring in an abnormal location. The normal location is at the midpoint of, and perpendicular to, the long axis of the cell.

Identifier: FYPO:0001369
Synonyms: contractile ring displaced from cell centre; mislocalised actomyosin contractile ring; mislocalized actomyosin contractile ring during vegetative growth; mislocalized cytokinetic contractile ring; mislocalized mitotic contractile ring
Parent terms: is a abnormal actomyosin contractile ring
Child terms with annotated genes: actomyosin contractile ring displaced from midpoint (6); angled actomyosin contractile ring (9)

Genes whose perturbation gives this phenotype (12):
- avt3 (vacuolar amino acid transmembrane transporter Avt3): avt3delta (deletion, microscopy) PMID:29975157
- cdc15 (F-BAR domain protein Cdc15): cdc15deltaSH3 (partial_amino_acid_deletion, Not assayed or wild type, microscopy) PMID:19139265
- cdr2 (serine/threonine protein kinase Cdr2): cdr2delta (deletion, microscopy) PMID:19427212
- fab1 (1-phosphatidylinositol-3-phosphate 5-kinase Fab1): fab1delta (deletion, microscopy) PMID:29975157
- fim1 (fimbrin): fim1-EA1 (partial_amino_acid_deletion, Overexpression, microscopy) PMID:11694585
- imp2 (F-BAR domain protein Imp2): imp2::ura4 (disruption, Not assayed or wild type, cell growth assay) PMID:9786952
- mid1 (anillin-related medial ring protein Mid1): mid1-nsm (amino_acid_deletion_and_mutation, Not assayed or wild type, microscopy) PMID:19427212; mid1-366 (amino_acid_mutation, Not assayed or wild type, microscopy) PMID:8834798
- mto1 (gamma tubulin complex linker Mto1): mto1delta (deletion, microscopy) PMID:36980258
- pik3 (phosphatidylinositol 3-kinase Pik3): pik3delta (deletion, microscopy) PMID:29975157
- plo1 (Polo kinase Plo1): plo1-25 (unknown, Not assayed or wild type, microscopy) PMID:9852154; plo1-24c (unknown, Not assayed or wild type, microscopy) PMID:9852154
- pom1 (DYRK family cell polarity protein kinase Pom1): pom1delta (deletion, microscopy) PMID:9852154; pom1delta (deletion, microscopy) PMID:9573052
- sbg1 (actinomyosin ring linker protein Sbg1): sbg1+ (wild_type, Knockdown, microscopy) PMID:27898700

Further genes annotated to more specific terms (11):
bgs1, bgs4, ain1, nod1, myp2, gef2, rlc1, pck1, blt1, naa25, nda3
